Organism: Rattus norvegicus
Source: miEAA, GO Annotations indirect mature

microRNAs (8):
rno-miR-130a-3p, rno-miR-200a-3p, rno-miR-290, rno-miR-30a-5p, rno-miR-30b-5p, rno-miR-30c-5p, rno-miR-30e-5p, rno-miR-382-5p

microRNA set: endocardial cushion fusion (GO:0003274)
